Organism: Rattus norvegicus
Source: Alliance of Genome Resources disease annotations
Evidence codes: IEA electronic annotation

Associated genes (1):
- Meis2 (Meis homeobox 2): implicated via orthology, IEA based on MEIS2 (Hsa)

Disease: cleft palate, cardiac defects, and intellectual disability
A syndrome characterized by a combination of congenital heart defects, variable cleft lip/palate, short stature, microcephaly, and digital anomalies that has material basis in heterozygous mutation in the MEIS2 gene on chromosome 15q14.
Identifier: DOID:0111697
Synonyms: Cardiac Malformation, Cleft Lip-Palate, Microcephaly and Digital Anomalies; cleft palate, cardiac defects, and impaired intellectual development; cleft palate, cardiac defects, and mental retardation; CPCMR
Parent terms: is a autosomal dominant disease; is a microcephaly; is a congenital heart disease; is a cleft palate; is a cleft lip
